Organism: Homo sapiens
Source: Human Phenotype Ontology gene annotations

Genes with this phenotype in their diseases (1):
- FAM111A (FAM111 trypsin like peptidase A): autosomal dominant Kenny-Caffey syndrome (OMIM:127000)

Further genes annotated to more specific terms (2):
- MTAP (methylthioadenosine phosphorylase)
- TBCE (tubulin folding cofactor E)

Phenotype: Abnormality of the medullary cavity of the long bones
An abnormality of the medullary cavity (medulla, innermost part), which is the central cavity of bone shafts where red bone marrow and/or yellow bone marrow (adipose tissue) is stored.
Identifier: HP:0100253
Synonyms: Abnormality of the marrow cavity of the long bones
Parent terms: is a Abnormal diaphysis morphology
Child terms with annotated genes: Stenosis of the medullary cavity of the long bones (3)
